Organism: Drosophila melanogaster
Source: FlyEnrichr library GO Biological Process GeneRIF
Set type: genes linked to the term through PubMed papers that mention both

Genes (21):
Abl, Akap200, ci, cnc, Cul3, Desat1, eff, fs(1)h, gcl, grk, hh, hpo, Keap1, N, Nek2, Pc, POSH, stx, tor, vas, wg

Set: regulation of proteolysis (GO:0030162)
